# Nonhomologous End-Joining (NHEJ)

Organism: Rattus norvegicus
Source: Reactome, Enrichment Map gene sets
Note: members projected from human orthologs

Genes (42):
- Rif1 (replication timing regulatory factor 1)
- H2bc27 (H2B clustered histone 27)
- Abraxas1 (abraxas 1, BRCA1 A complex subunit)
- Bard1 (BRCA1 associated RING domain 1)
- H2bc12 (H2B clustered histone 12)
- Hist1h2bq (histone cluster 1 H2B family member Q)
- Babam1 (BRISC and BRCA1 A complex member 1)
- ENSRNOG00000066901
- Pias4 (protein inhibitor of activated STAT, 4)
- Rad50 (RAD50 double strand break repair protein)
- Rnf168 (ring finger protein 168)
- Nbn (nibrin)
- Xrcc5 (X-ray repair cross complementing 5)
- H4c1 (H4 clustered histone 1)
- Tdp1 (tyrosyl-DNA phosphodiesterase 1)
- Tp53bp1 (tumor protein p53 binding protein 1)
- H2bc1 (H2B clustered histone 1)
- Tdp2 (tyrosyl-DNA phosphodiesterase 2)
- Brcc3 (BRCA1/BRCA2-containing complex subunit 3)
- Nsd2 (nuclear receptor binding SET domain protein 2)
- Prkdc (protein kinase, DNA-activated, catalytic subunit)
- Mre11 (MRE11 double strand break repair nuclease)
- Hist1h2bc
- Kat5 (lysine acetyltransferase 5)
- Ube2v2 (ubiquitin conjugating enzyme E2 V2)
- Hist1h2bo (histone cluster 1 H2B family member O)
- Atm (ATM serine/threonine kinase)
- H2ax (H2A.X variant histone)
- Xrcc6 (X-ray repair cross complementing 6)
- Dclre1c (DNA cross-link repair 1C)
- Poll (DNA polymerase lambda)
- Lig4 (DNA ligase 4)
- Brca1 (BRCA1, DNA repair associated)
- Paxip1 (PAX interacting protein 1)
- Xrcc4 (X-ray repair cross complementing 4)
- Polm (DNA polymerase mu)
- Mdc1 (mediator of DNA damage checkpoint 1)
- Herc2 (HECT and RLD domain containing E3 ubiquitin protein ligase 2)
- Uimc1 (ubiquitin interaction motif containing 1)
- Babam2 (BRISC and BRCA1 A complex member 2)
- Nhej1 (nonhomologous end-joining factor 1)
- Rnf8 (ring finger protein 8)

Identifier: R-RNO-5693571.1
